Organism: Mus musculus (genes given as human orthologs)
Source: Harmonizome dataset MPO Gene-Phenotype Associations
Set type: phenotype
Association: gene-phenotype associations from phenotyping studies of knockout mice
Measurement: association by various assays depending on phenotype

Genes (1):
- HTR3A (5-hydroxytryptamine receptor 3A)

Gene set: abnormal male prostatic urethra morphology
any structural anomaly of the widest and most dilatable part of the male urethra canal which runs almost vertically through the prostate from its base to its apex, lying nearer its anterior than its posterior surface; this portion of the urethral canal is spindle-shaped, being wider in the middle than at either extremity, and narrowest below, where it joins the membranous portion; it is lined by transitional epithelium and contains in its posterior wall, or floor, the orifices of the prostatic utricle, ejaculatory ducts, and prostatic ducts, collectively known as the seminal colliculus (aka verumontanum) (Mammalian Phenotype Ontology, MP_0011777)
Link: http://www.informatics.jax.org/searches/Phat.cgi?id=MP:0011777
